SP9 (Sp9 transcription factor)
Homo sapiens, ChEA3, ARCHS4 co-expression library

Content: the 300 genes whose expression follows the factor's most closely across public RNA-seq samples

Co-expressed genes (300):
DLX2, DLX5, DLX1, GAD1, MLLT11, LHX6, NXPH1, SLC32A1, MTCL2, PCDH17, PFN2, ATAT1, NRXN3, CRMP1, DLX6, DPYSL5, CCSER1, ST6GAL2, ZYG11B, SOX11, BARX1, VSTM2A, SOX4, GNG2, TUBB2B,
MAP2, TUBB3, PDZRN4, YWHAQ, NREP, TCF4, FAM110B, JPT1, TUBA1A, ZNF536, GSTA4, FNBP1L, SOX21, DCLK2, RTN1, SPIN2A, FXYD6, CITED4, ARX, PJA1, HSDL1, MAPK8, TAGLN3, DCX, STMN1,
MAGED4B, CSRNP3, KBTBD6, INA, POU3F4, PCDHB2, CEP170, PIAS2, NUDT11, ACTL6B, EPHA5, SOX1, MACROH2A2, COL9A2, FOXG1, TERF2IP, SSBP2, KLHL7, NPAS3, USP11, ST8SIA2, KIDINS220, POU3F3, RTN3, REEP1,
FEZ1, MARCHF6, HNRNPA0, TUBB2A, PLPPR3, PAK5, TRO, BRD3OS, ARL4D, TRIM36, NAP1L3, RBFOX2, TMEM35A, MAGED4, PNMA1, ZNF704, GRIA1, WDR47, NKX2-1, TERF1P1, BLCAP, CRB1, ANKRD46, AASDHPPT, SLC16A14,
RUNX1T1, MAPK10, TTC3, HDAC2, PAFAH1B3, TRIM2, ST8SIA5, ELAVL4, CLASP2, MRFAP1L1, WSB1, PCDH8, CDH2, PLS3, PGBD4P3, SOX6, CDK5R1, TMIE, PKIA, ZC2HC1A, POMZP3, PDE1A, CTNNA2, RUFY3, PIK3R3,
PODXL2, NEXMIF, NNAT, LHX8, ZNF821, MAGED1, ROBO1, PGAP1, DPYSL4, WASF1, DBN1, SLAIN1, CCDC88A, LRRC40, RND3, NCAM1, TPGS2, FAR2P3, KIF3C, KLHL9, MTCL3, PPP2R1A, EPHA3, TMEM198, APC,
RAI2, NLGN4X, GRIA4, MTND2P7, TUBB2BP1, BRD3, BTBD9, CAP1, GDAP1L1, GRIK3, PNMA8A, BTF3L4, PIK3CA, DCLK1, LY6H, ZNF708, UBE2V2, DPYSL3, CADM1, ATXN7L3B, HECTD2, ZNF300, KLC1, CD200, ATCAY,
RBM4B, CRACD, PDZRN3, SLITRK3, KLHL13, FBXO21, GABRA2, POU3F2, TCAF1P1, RCN2, ELAVL2, NFYC, TSC22D1, NUDT10, GDAP1, TMSB15A, FZD3, MARCKSL1, BMP8B, CELF3, ROBO2, CEP170P1, DYNC1I2, PNMA2, SRP9,
MN1, SERINC1, ZNF254, AKAP7, LSAMP, NOL4, PCDHGB4, SEPTIN3, KIF3A, MPPED2, SHOX2, B3GALT2, PXYLP1, GNPTG, HNRNPK, SUB1, NOVA2, CXADR, SLC6A1, ZNF711, TUBB, DLL1, NSG1, PPP1R27, STOX2,
TCF12, NOVA1, DRAXIN, GALNT14, B4GALNT1, ZNF25, TCF20, MVB12B, HMGN1, HSF2, VBP1, HOXD13, PPT1, LRCH2, CCDC112, ACTG1, PCDHA6, ERV3-1, SYT11, KIAA0408, CHRNB2, DSCAML1, ABI2, RUSC2, EIF4G2,
KIAA1549, PCDHB13, XPR1, SHTN1, NT5C3B, GAPDHP66, EID1, RUFY2, NMNAT2, TMEM169, MYT1L, NOL4L, ZNF512, OLA1, SMIM18, PHF21B, ATP6V0E2, DPF1, ZSCAN9, IP6K2, STMN4, EN2, ZNF610, BCL11B, CACFD1,
DCHS1, CKB, TBC1D24, FAXC, PTP4A1, MAP1B, DAB1, GAD2, JAKMIP2, KLF7, ZNF138, CCNJ, LRRC49, ZNF737, SCRT2, CHD7, KDM5B, CBX5, ZNF91, GPHN, SLC16A9, RBM18, TMSB15B, MTSS1, PTBP2
